tryptophan catabolic process (GO:0006569)
Caenorhabditis elegans, WormEnrichr library GO Biological Process GeneRIF

Set type: genes linked to the term through PubMed papers that mention both

Genes (15):
hif-1, unc-43, cat-2, daf-7, daf-19, tph-1, lite-1, dpy-19, tdo-2, nhr-114, umps-1, sup-7, fmo-2, egl-30, aak-2
